# Guanabenz

Organism: Homo sapiens
Source: Enrichr library IDG Drug Targets 2022
Set type: protein targets of a drug or compound
Resource: https://drugcentral.org/

Genes (14):
- HTR2B (5-hydroxytryptamine receptor 2B)
- ADRA1A (adrenoceptor alpha 1A)
- TAAR1 (trace amine associated receptor 1)
- HTR2A (5-hydroxytryptamine receptor 2A)
- ADRA1D (adrenoceptor alpha 1D)
- HTR1A (5-hydroxytryptamine receptor 1A)
- ADRA2A (adrenoceptor alpha 2A)
- ADRA2B (adrenoceptor alpha 2B)
- ADRA1B (adrenoceptor alpha 1B)
- SLC22A1 (solute carrier family 22 member 1)
- HTR2C (5-hydroxytryptamine receptor 2C)
- ADRA2C (adrenoceptor alpha 2C)
- NISCH (nischarin)
- MAOA (monoamine oxidase A)
